Signaling by FGFR mutants
Homo sapiens, Harmonizome dataset Reactome Pathways 2014

Set type: pathway

Genes (45):
- BCR (BCR activator of RhoGEF and GTPase)
- CEP43 (centrosomal protein 43)
- CNTRL (centriolin)
- CPSF6 (cleavage and polyadenylation specific factor 6)
- CUX1 (cut like homeobox 1)
- FGF1 (fibroblast growth factor 1)
- FGF10 (fibroblast growth factor 10)
- FGF16 (fibroblast growth factor 16)
- FGF17 (fibroblast growth factor 17)
- FGF18 (fibroblast growth factor 18)
- FGF2 (fibroblast growth factor 2)
- FGF20 (fibroblast growth factor 20)
- FGF22 (fibroblast growth factor 22)
- FGF23 (fibroblast growth factor 23)
- FGF3 (fibroblast growth factor 3)
- FGF4 (fibroblast growth factor 4)
- FGF5 (fibroblast growth factor 5)
- FGF6 (fibroblast growth factor 6)
- FGF7 (fibroblast growth factor 7)
- FGF8 (fibroblast growth factor 8)
- FGF9 (fibroblast growth factor 9)
- FGFR1 (fibroblast growth factor receptor 1)
- FGFR1OP2 (FGFR1 oncogene partner 2)
- FGFR2 (fibroblast growth factor receptor 2)
- FGFR3 (fibroblast growth factor receptor 3)
- FGFR4 (fibroblast growth factor receptor 4)
- FRS2 (fibroblast growth factor receptor substrate 2)
- GAB1 (GRB2 associated binding protein 1)
- GAB2 (GRB2 associated binding protein 2)
- GRB2 (growth factor receptor bound protein 2)
- HRAS (HRas proto-oncogene, GTPase)
- KRAS (KRas proto-oncogene, GTPase)
- LRRFIP1 (LRR binding FLII interacting protein 1)
- MYO18A (myosin XVIIIA)
- NRAS (NRAS proto-oncogene, GTPase)
- PIK3CA (phosphatidylinositol-4,5-bisphosphate 3-kinase catalytic subunit alpha)
- PIK3R1 (phosphoinositide-3-kinase regulatory subunit 1)
- PLCG1 (phospholipase C gamma 1)
- SOS1 (SOS Ras/Rac guanine nucleotide exchange factor 1)
- STAT1 (signal transducer and activator of transcription 1)
- STAT3 (signal transducer and activator of transcription 3)
- STAT5A (signal transducer and activator of transcription 5A)
- STAT5B (signal transducer and activator of transcription 5B)
- TRIM24 (tripartite motif containing 24)
- ZMYM2 (zinc finger MYM-type containing 2)
